# Peroxisome biogenesis

Organism: Homo sapiens
Source: Human Protein Atlas

Genes (11):
ACOT8, PEX1, PEX10, PEX11A, PEX11B, PEX16, PEX19, PEX2, PEX3, PEX6, SEC16B
